Disease: malignant hyperthermia
Species: Saccharomyces cerevisiae S288C
Database: Alliance of Genome Resources disease annotations
Description: A muscle tissue disease that is characterized by a drastic and uncontrolled increase in skeletal muscle oxidative metabolism, which overwhelms the body's capacity to supply oxygen, remove carbon dioxide, and regulate body temperature and that has material basis in heterozygous mutation in the ryanodine receptor gene (RYR1) on chromosome 19q13. Manifestations of malignant hyperthermia (MH) are precipitated by certain volatile anesthetics (i.e., halothane, isoflurane, sevoflurane, desflurane, enflurane), either alone or in conjunction with a depolarizing muscle relaxant (specifically, succinylcholine).
Identifier: DOID:8545
Synonyms: anesthesia hyperthermia; anesthesia related hyperthermia; anesthesia related hyperthermias; malignant hyperpyrexia; malignant hyperpyrexia due to anesthesia; malignant hyperpyrexias
Parent terms: is a autosomal dominant disease; is a muscle tissue disease; is a Postoperative Complications; is a Hyperthermia; is a Intraoperative Complications
Child terms with annotated genes: contractures, pterygia, and spondylocarpotarsal fusion syndrome (2)
Evidence codes: IEA electronic annotation

Associated genes (1):
- CCH1 (calcium channel protein CCH1): implicated via orthology, IEA based on CACNA1S (Hsa)

Further genes annotated to more specific terms (2):
TPM1, MYO1
